Myrmica rubra: curated Gene Ontology annotations
Source: UniProt-GOA
Evidence codes: EXP inferred from experiment; IDA direct assay

extracellular region (cellular component, GO:0005576)
- P0DSL0 (U1-myrmicitoxin-Mr1a): located in, EXP PMID:30717163

venom-mediated perturbation of biological process (biological process, GO:0035738)
- P0DSL0: involved in, IDA in interaction with taxon 7029 PMID:31557881

toxin activity (molecular function, GO:0090729)
- P0DSL0: enables, IDA in interaction with taxon 7029 PMID:31557881
